Organism: Homo sapiens
Source: ChIP-Atlas target genes
Method: ChIP-seq peaks within 1 kb of the transcription start site, averaged over public experiments; at most 1,000 genes are listed

Genes ranked by mean peak score (1000):
H4C11 H4C12 H4C15 H4C14 H1-2 MTRNR2L8 H4C3 H2BC5 H3C2 H1-4 H3C15 H3C14 H2BC21 H2AC20 H2BC18 H2AC21 H3C13 SCRIB H4C5 H2BC11 H2AC11 SLC39A13 MTRNR2L2 H4C1 SMARCD2
H3C1 H2BC12 H2AC12 H4C2 SCAMP3 H4C4 EEF1A1 KANSL3 INTS10 NRAS FLOT1 H2BC4 H2AC6 KRABD2 H2AC19 H2AC18 ZC3H10 ZNF609 NAT10 E2F6 USP3 SYT7 H4C9 H4C8 H1-3
AKAP8 POLG2 SNAPC5 PEX39 VPS28 IER3 SUMF2 YIPF4 DVL2 C18orf32 EPS15 SECISBP2 WDR74 NPAS4 DDAH2 DCP1A EIF1 EXOSC6 CD68 SYNRG AMDHD2 PPIA SIRT4 GPN2 LAMP1
EDC4 H3C4 SGSM3 PPP6R1 WASHC2C UCKL1 DNAJB14 H3C7 H3C10 TLCD1 PRKRIP1 SCFD1 INO80C COX18 H2BC15 H2AC15 WWOX POMZP3 MRPS18B PYGO2 LOC101928120 CALM2 EIF4A1 VEZF1 MRPL53
H4C16 H1-5 TACO1 CHMP2A DNAJC9 MOV10 EPN1 PANK4 GPR137 ZNF34 DHRS11 POLDIP3 FEM1A CCDC138 FAM131A WASHC2A TIMM13 KDSR H2AC16 MEMO1 STX16 POLR3E THOC6 HCFC1R1 ZNF653
ZNF513 PSMG1 KCNJ4 POFUT3 SIRT7 COX20 SELENOH H3C11 ADNP H2BC17 H2AC17 FUS CASZ1 PRKAG1 FDX2 SACK1E RIT1 NOP2 PHF1 B3GALT4 GTF2A2 INPP5E MTFR2 SYCE2 DDX59
ATG14 ADGRL1 DONSON EIF4A2 H2AX POFUT4 KLF6 TJP3 H4C13 ZBTB4 POLR2A PIP4K2B HNRNPH1 SPATC1L CYRIB C5orf24 FBXW9 PCBP2 CIRBP POM121C SMG7 RBM4 C12orf57 MAN2C1 IMPDH2
H2BC12L ABCA7 H2BC26 H2AC25 TAF1D BKGD CUL7 H3C3 ACTB CCAR2 TMSB10 MTX1 GABARAP UNK H2AC4 ZMIZ1 SRA1 EIF2D IFRD2 H3-7 H3C12 TRAPPC9 SLX4IP TSNAXIP1 RANBP10
NOLC1 TMEM230 SUMF1 H2BC7 H2AC7 TMED1 CITED2 TTC33 RGL2 TUBA1B ZNHIT2 HEXIM1 ZC3H3 RAD23A SLC38A2 TSSC4 ST3GAL3 CALCOCO1 GTF3C3 ABCF3 TSPAN31 ID1 TTLL3 VWA7 VPS39
GANAB CHD8 H2BC8 H2AC8 MRPL24 CFAP418 ZC3H6 MRPL28 H2BC13 H2AC13 SPNS1 H3C8 H2BC9 ALKBH3 NANOS1 GCLC TUSC2 B3GAT3 DIDO1 CAPS2 NDST2 ACSF3 PDF GATB PRRT2
WDR11 CCDC97 RCCD1 KLF7 ECI1 BSCL2 ARID1A DAPK3 TRIM37 MIS18A H2BC14 H2AC14 CRTC2 VARS2 CD320 INO80D KTI12 NXF1 C17orf75 ENOSF1 SNRPB2 CCNDBP1 ATAT1 NFYC CSNK1G1
ACOX3 NDUFS3 KBTBD4 PABPN1 INTS15 PSEN1 JUNB CDK11A USP30 LENG9 FAF2 PACS1 BRD2 CHEK1 TMEM120A CSKMT C11orf98 UBC CDH24 FRA10AC1 LNPEP PMF1-BGLAP PMF1 DPP9 MED23
NPM3 SNX14 FLOT2 ROGDI GSTO2 PNMA1 COX16 SRSF7 NUDCD1 HEXIM2 MPV17 TMEM222 SETD6 HNRNPA2B1 MIER1 NKIRAS1 NAGPA ZNF410 RNF114 SURF6 ST3GAL2 BAZ2A RNF220 LUC7L2 MRPS31
TTI2 C7orf25 MXD1 POLB STRADA CCDC85B SCAMP1 PDE8A SETD5 SLC35E2A SRSF6 DDIT4 NUCKS1 AGO3 RUVBL1 TRDMT1 BOD1 CELSR3 MYG1 HNRNPF GRAMD2A TRNAU1AP ACIN1 ZSCAN31 ZBTB37
UFSP1 PAFAH2 FOXK1 SLC25A26 SGMS1 VTI1B PRCC C1orf159 LAMTOR3 TOM1 HMCES HNRNPA3 EEF1AKMT1 SRSF5 NPM1 TMBIM4 MAT2A CFAP53 ATF4 IMPA1 GATD3B GATD3 CFAP410 GTF2IRD2B HSPA8
JMJD1C E2F3 RABIF TPM1 ANKRD13D ANKRD12 HNRNPA1 MAZ CD2BP2 DNAJB12 MAML1 TOP3B COPS7B MATR3 APTX MFAP3L DYNLRB1 TUBB SLC3A2 H2BC6 ZNF35 WWP1 KMT2E LRRC37A3 SLC39A10
TAF10 LRP2BP GLE1 ANKRD37 RPL41 BANP RFX1 SRSF3 MTHFD2 SP3 TTC27 TRIP4 WDR83OS WDR83 PLPP5 NABP1 RILP AREG COQ3 TUBA1C RABGEF1 RCE1 SIPA1 MRPL40 HIRA
FBXO22 TRMO DDX5 CXorf38 MRPS28 GCN1 NUDT17 GPX1 CPSF1 POLR2J3 OPA1 PTP4A1 CBX3 RSRP1 CSRNP2 DDX23 AAR2 HAX1 SF3A3 DHPS SRRT HMGB1 HEXA EPC1 EDEM1
HSP90AB1 TRA2B CBX5 SLC33A2 TIMM21 FBXO15 WDR24 SRSF2 MFSD11 P4HA1 AP2S1 FIS1 FBXL5 CCDC30 RRP36 FMC1-LUC7L2 ROMO1 NFS1 DNAJB4 BAG2 FMC1 RFX3 DMAP1 GPAM CAP1
C19orf53 TPT1 DRC8 RGPD2 RGPD1 TUBGCP6 GTF2H2C_2 FTL SRSF11 FAM174C ANKRD40 WDPCP MDH1 MT2A DPY19L4 UBE4A MAPK8IP3 TAF9B SNX19 MTF2 INTS9 HMBOX1 PDCD6 ISY1-RAB43 SLC35E2B
FAM53C CDC25C ADPGK VPS50 HEPACAM2 FAM53B PLEKHM3 ZNF587 GTF2H2 LHB MRM1 TSR3 GNPTG GOLGA3 ORAI3 SPRED2 DPH7 TMSB4X XKR7 ISY1 RPL3 MRPS18C HELQ TPRKB DALRD3
ZNF446 ZNF217 RAD54L2 IARS2 CSE1L MTMR9 RNF225 ING5 CLDN4 EGR1 RALGDS AIFM1 NR1D2 PPP1R35 HNRNPU H3-3B CCDC107 TCEA2 GGA2 FAM228B TFPT PRPF31 SEC31A SSBP2 ERRFI1
ADK MTIF2 LARS2 USPL1 DPP10 ARFGAP2 RCC1 PKM PABPC1 HMGA1 SFPQ MT1E DNTTIP2 SLC39A6 C2orf42 CCN1 GTF2H2C NFE2L2 SCO2 XXYLT1 HSPG2 RNF6 ANP32B ERLIN2 KMT2A
SLC25A51 CEMP1 JMJD7-PLA2G4B JMJD7 PARP2 DPYSL2 BPNT1 STMN1 MAD1L1 ECSIT CMTR1 TASL TMEM179B SCNM1 LYSMD1 MOB4 SSH3 ZNF143 MSH4 ARRDC3 TULP3 SLC24A1 INTS14 TOPORS TZMP1
WDR4 POLD1 PPRC1 ARHGEF1 GTF2A1 SLC35A2 BACC1 LRCH3 MRPL44 SREBF1 MORF4L1 DARS1 INTS6 GMPPB SLC35B1 RPS7 CLTC PAK2 PTMA POLR3F DZANK1 BCLAF1 HIBCH AURKAIP1 TAF2
TBK1 ZNF518A TMEM242 GET4 NBN NEU3 GBA1 TXN2 COMMD2 MMP24OS MMP24-AS1-EDEM2 TRIB3 POLR3D GRWD1 USP48 TRAF7 SREK1 MIA3 PPFIA4 USP21 MARCHF8 HMGN2 EHMT1 RPTOR PEMT
EPS8 UBE2D3 MTA2 TMEM223 CEP192 NUMBL RHOB DDX21 ZC3H4 GSPT1 PPP1R37 GSTA4 RTEL1 TSPOAP1 CHMP4B SOD2 SNF8 NUP62 IL4I1 ATF5 H4C6 KPTN AGBL2 SRCAP LOC730183
KAT2A UNC5A SF3B6 C5orf15 LZTR1 HYI CTNNAL1 MRPL3 GALE JMJD8 GAPDH TEDC2 NEK9 TMF1 PAIP2 SLC25A42 OVCA2 WDR27 SH3BGRL3 C6orf120 IQSEC3 TMEM101 KIF16B COPB1 EIF4G2
AHCYL2 IPO4 CCZ1B TRIM27 MRPL12 KRT8 CALM1 MRPS15 ZAR1L INPP5K BRCA2 RAD52 RIMOC1 ZMPSTE24 ADAT1 COMMD10 SEC14L1 DNAH2 C1QTNF6 MRPL45 INTS2 CPPED1 C6orf47 ACYP2 SRSF4
MDP1 LATS1 ATXN7 PCIF1 WASHC5 NSMCE2 KLHL11 WDR6 LAMB2 CCNI AMD1 MTF1 ADARB1 MED26 DUS3L ALG10 FLT3 DDX3X ERCC4 PA2G4 PRDX1 NDUFS7 CLPB ZKSCAN2 ZCCHC4
SNX16 STYX CCDC34 ABTB1 CWC25 ZNF497 NUP214 ZNF580 SFT2D3 PHTF1 INTS12 GSTCD ZMYND12 PPCS NUF2 PIGW MYO19 ZNF24 THAP3 RPL6 GPAA1 MCL1 BTG1 LDHA PNRC1
UTP20 CUL9 MAGOH TGFB2 CCDC88A IBA57 SMN2 SMN1 C8orf76 PWP2 LOC102724159 SIX5 ZC3HC1 CS SPSB2 MMACHC CCDC163 NEURL2 CTSA AP3B1 SLC25A10 MCM7 AP4M1 TOB2 NAXE
GFUS ATF7IP IFT70B PCBD2 KBTBD7 USE1 YARS2 RMI1 HNRNPK GPS2 LRATD2 ITGB1BP1 CPSF3 ZBTB40 NCAM1 MNT PGGT1B PPIL2 YWHAZ BTRC BAG6 PLEKHA8 ZER1 ZNF507 DEAF1
DENND4B BCAP29 GTF2IRD2 NOL7 SELENOO NSFL1C RPP21 CYB5R4 ATP5F1E RPL12 LRSAM1 BOLA3 EIF4B PEX3 ADAT2 EMC4 DAZAP2 RPSA POP5 USP19 IRF9 MRPL33 SLC12A6 TMEM35B IRF2BP2
ZNF3 TEX264 SDE2 D2HGDH ZNF77 NAT14 DIAPH1 KLHL20 CREBZF ZFP69 RBAK-RBAKDN RBAK RBBP5 CHAF1B COMMD4 TSFM RLF TXLNA NRL SP2 PSMF1 GTF2H4 FBXO4 NTMT1 MRPL21
IGHMBP2 OGA ZNG1E UBB TMEM267 PYROXD2 SLC71A1 HIKESHI SERINC4 HYPK SLC9B1 GDF15 FANCG FAM47E SEMA6A U2AF2 KBTBD6 VCP HIPK3 PTBP1 WDR81 TBCD NBPF1 PSMB10 TIGD3
ZBTB45 REEP3 GADD45B PTPN23 H1-10 XRN1 IFRD1 IMPACT RPL10A LAMTOR1 HBP1 RPS2 SAR1B PABPC4 CAD AMZ2 MICOS13 HSD11B1L AFF1 LMNB1 RAPGEF6 NCBP2AS2 NCBP2 CKS2 POLR2H
ACTR3 PHF19 TOMM40 SPATA1 TAOK2 PCBP1 STX18 TUBGCP3 GABPB2 YJU2 DDX41 NUDT15 IGF1R C6orf62 PSMA1 DCAF10 COA6 METTL8 DCAF17 ERCC5 RCOR3 TRMU JUND UPF3A HP1BP3
TUT7 FOS ADPRHL1 SLC25A17 TDRD7 SLC7A11 RBM12B NAPRT EIF3A SNRPB HSP90AA1 H2BC3 COQ7 DCTN6 YJU2B PDE4C FANCD2 NT5C DECR2 REXO4 TMC4 NUP107 HNRNPUL1 RPLP0 MDK
GPATCH3 CCDC24 VPS33A NARF RTTN IL10RB GLS C6orf89 RAB4B PPP1R8 ICA1L BIRC6 MAPK1IP1L CDK12 MADD HSD17B8 WDR1 PPOX NME3 NFX1 ZNF579 GPSM3 IAH1 SPACA9 AK8

Factor: PAF1 (PAF1 component of Paf1/RNA polymerase II complex)
